Organism: Homo sapiens
Source: Enrichr library Jensen TISSUES
Set type: genes or proteins expressed in a tissue or cell type
Resource: http://tissues.jensenlab.org/

Genes (38):
- AKT1 (AKT serine/threonine kinase 1)
- ANXA5 (annexin A5)
- ATM (ATM serine/threonine kinase)
- ATR (ATR checkpoint kinase)
- BCL2A1 (BCL2 related protein A1)
- BCL2L1 (BCL2 like 1)
- BCL2L11 (BCL2 like 11)
- BTK (Bruton tyrosine kinase)
- CD22 (CD22 molecule)
- CD37 (CD37 molecule)
- CD38 (CD38 molecule)
- CD40 (CD40 molecule)
- CD40LG (CD40 ligand)
- CD5 (CD5 molecule)
- CD52 (CD52 molecule)
- CD79B (CD79b molecule)
- CD80 (CD80 molecule)
- CDA (cytidine deaminase)
- CLLU1 (chronic lymphocytic leukemia up-regulated 1)
- CR2 (complement C3d receptor 2)
- CXCL12 (C-X-C motif chemokine ligand 12)
- CXCR4 (C-X-C motif chemokine receptor 4)
- FAS (Fas cell surface death receptor)
- FCMR (Fc mu receptor)
- FMOD (fibromodulin)
- IL2 (interleukin 2)
- IL4 (interleukin 4)
- ITGA4 (integrin subunit alpha 4)
- LYN (LYN proto-oncogene, Src family tyrosine kinase)
- MCL1 (MCL1 apoptosis regulator, BCL2 family member)
- PMAIP1 (phorbol-12-myristate-13-acetate-induced protein 1)
- ROR1 (ROR family WNT receptor 1)
- SYK (spleen associated tyrosine kinase)
- TCL1A (TCL1 family AKT coactivator A)
- TNFSF13B (TNF superfamily member 13b)
- TP53 (tumor protein p53)
- XIAP (X-linked inhibitor of apoptosis)
- ZAP70 (zeta chain of T cell receptor associated protein kinase 70)

Set: Chronic_lymphocytic_leukemia_cell
